telomeric 3' overhang formation
Rattus norvegicus, Gene Ontology annotations

The formation of the single stranded telomeric 3' overhang, a conserved feature that ranges in length from 12 nt in budding yeast to approximately 500 nt in humans.

Identifier: GO:0031860
Synonyms: telomere 3'-end processing
Parent terms: is a DNA strand elongation; part of telomere capping
Aspect: biological process
Evidence codes: ISO sequence orthology; ISS sequence or structural similarity

Genes annotated directly (4):
- Dclre1b (DNA cross-link repair 1B): involved in, ISS; ISO
- Mre11 (MRE11 double strand break repair nuclease): involved in, ISO
- Nbn (nibrin): involved in, ISO
- Rad50 (RAD50 double strand break repair protein): involved in, ISO
